positive regulation of growth hormone receptor signaling pathway (GO:0060399)
Mus musculus, miEAA, GO Annotations indirect mature

microRNAs (2):
- mmu-miR-34b-5p
- mmu-miR-375-3p
